# gga-miR-1805-5p

Organism: Gallus gallus
Source: miRDB v6.0
Method: targets predicted by MirTarget, scored from 50 to 100; a score above 80 is most likely real

Predicted targets, score 80 to 90 (24):
RNF111, INSIG2, RUNX1, REXO4, ARFGEF1, ITGB8, PNAT3, TMEM192, LOC101750509, RGS16, GATB, DHX15, ASAP1, PARP8, CKAP5, BRWD3, WIPF1, IRAG2, WDR44, NICOL1, FBXW5, LUC7L3, GK2, QKI

Predicted targets, score 90 to 100 (8):
ADAMTS20 CCZ1 EXTL2 GNB5 HTR3AL JAM2 SLAIN1 ZRSR2

Transcript models since retired from RefSeq, score 80 or more (13):
XM_015289445, XM_015295414, XM_004934707, XM_015299112, XM_015295412, XM_015283134, XM_015299299, XM_015283135, XM_015285315, XM_015278746, XM_015287032, XM_015278243, XM_015295415
